LHX8 (LIM homeobox 8)
Homo sapiens, ChEA3 tissue library, liver

Content: genes co-expressed with the factor in samples of this tissue

Co-expressed genes (300):
RPL7AP58 CTD-2342I9.1 YR211F11.2 HSPD1P15 RP11-37J13.1 OR4A2P RP11-758I14.2 RPL32P14 CNN2P2 RP11-1003J3.1 AC112220.2 ZNF479 LYPLA1P2 DEFB136 CDX4 NIFKP8 REG1CP GNPATP RP6-60B16.1 NR1H5P RP11-44N12.4 ZNF92P2 ZNF734P OR5AR1 DEFB125
OR5D13 RP1-172N19.4 RP4-667H12.4 IFNA14 LARP1BP3 KRTAP25-1 SPANXN2 OR4D11 KRTAP19-7 OR2B4P OR10T1P RP1-142F18.2 VN1R6P RP11-60C6.6 OR5AP2 CTA-326K9.1 BX682235.1 RP11-296C13.1 TRAV11 TSEN2P1 RP11-55C6.1 RP4-717M23.2 RP11-1K3.1 RP11-68D16.2 MRPL42P2
OR9R1P RP11-196G18.1 ICE2P2 OR10K1 OR7G2 ARF1P1 OR10AK1P CTD-2011G17.1 RP11-25C15.1 RRM2P4 RP11-454P7.1 MRPS18BP2 RP11-571E6.1 RP11-746P2.6 SETP16 NMD3P2 RP11-421N10.1 CTB-161J7.2 RP11-344G13.2 RP5-1158E12.2 RP11-10F11.2 ZNF847P RP11-14N4.1 OR5BL1P TIMM17BP1
CRYGA TRAPPC2P2 RP1-107N3.1 RP11-536P16.4 RP11-543F8.3 RP11-10A7.1 TRBV8-1 STATH THAP12P6 OR4F14P LRRC34P1 PPP1R10P1 RP11-312B18.1 RP11-158C21.2 RP11-345E19.2 RP11-345K9.3 RP13-75G22.1 OR5D3 DUSP12P1 KB-1562D12.3 OR8A2P VN1R8P RP11-530I17.2 RP11-28O3.1 MTCO2P4
RP11-185H22.1 AC092570.3 MRPL15P1 CTD-2336H13.1 RP11-29B11.5 RP11-68D16.1 CNN2P12 MRPS33P3 FCRL4 RP11-10F11.3 MTND5P33 SPAM1 ASNSP6 OR6P1 RP11-1008M1.1 RP11-38O14.5 RP11-822E23.3 OR4D6 CRYGC MOXD2P RP11-678G14.6 RFPL4AP5 RP11-307N16.7 HNRNPA1P26 FAM47DP
RP11-313H3.1 IQCJ KCTD9P6 ZNF33CP CYCSP5 RP11-170L9.1 AHCYP5 TEX28 OTOP1 RP1-302D9.5 RP11-216M21.9 RP6-127F18.2 TAS2R2 AC011999.1 RPA2P2 OR3D1P RP11-566K19.9 RP11-420H19.1 OR2AQ1P RP1-298M8.1 RP11-536P16.8 RNASEH1P2 LINC02914 RP11-511P7.4 RP11-432M8.3
CTAGE16P PLCL1 RP11-665C14.1 CTC-535M15.1 RP11-701B6.1 OR4D9 RP11-680E19.2 AC152010.1 RPS6P12 TRIM60P13 LL0XNC01-221F2.2 RP11-344N17.9 MTCO1P6 OR1N2 P2RY10BP RP11-218D6.3 EZHIP SYF2P1 SPANXB1 RP11-560B16.5 RP11-554D14.5 DDX43P2 ABC12-47043100G14.2 RP11-484D4.3 MTND4P34
CTD-2200P10.1 GLT6D1 CTD-2020P22.1 TRIM43CP RP11-485O14.1 RP11-409C19.2 FTH1P6 RP11-93L14.1 BNIP3P19 OR7E37P AC009313.2 SLC9B1P2 RP11-807E13.2 OR13D1 AMMECR1LP1 RP5-891H21.1 RP11-119H12.3 AC133551.1 CTC-830E23.1 RP11-810K23.10 RP11-7G12.1 TRIM51HP RP11-763B22.11 BSPH1 GCNT1P5
PRELID3BP6 KATNBL1P4 RP11-304C12.4 RP1-321E8.4 TRIM49B NF1P5 CICP26 IFNWP18 GEMIN2P2 OR1A2 FAM166AP6 PCNAP1 PSMC1P11 ARF4P3 WDR95P RTN1 RPL6P9 OR7E115P RP3-455H14.1 KRT33B UBE2D3P3 PCDHB17P RP11-65E10.1 DUSP29 CTD-2195M18.2
RP11-499P1.1 IFNA13 RTP1 RP11-665E10.5 RP11-23B7.4 OR1E3 RAB28P4 SPATA31D2P OPALIN SPINT4 CYB561A3 RP11-346C16.6 TMPRSS11A OR9K1P PA2G4P2 EEF1A1P32 CA10 PSMC1P4 SLC47A2 TACC1P1 AC005008.3 IFNWP9 AC103563.3 RP11-51E20.1 RP11-517A5.6
DEFB134 CSMD1 ODF4 AC068831.12 RP11-629O19.1 PGBD4P2 RP11-467P22.5 RP11-69M1.1 RP11-85D18.1 RP11-114G11.3 PDZPH1P OR7E15P HDAC1P2 GOLGA8EP CYP4B1 AC006130.4 CRIPTOP4 MED15P6 RP11-510I21.1 RP11-572P18.2 RP3-510O8.3 OR2AS1P RP11-43A1.1 DDX39AP1 KYNUP1
PCDHB8 XTBD1P3 POM121L8P ADAMTS7P1 DUX4L9 ABCD2 LYZL4 PDCL2P1 RP11-681L4.2 PRSS37 TP53TG3F EDN2 SLC25A31 RP11-713C19.2 RP11-424E7.6 RP11-395A23.1 OR5D2P PPL RP11-648M2.1 RP11-162I7.2 OR2M5 CTD-2160D9.1 AC103563.2 RP11-407N17.2 SLC35G3
